# mmu-miR-3535

Organism: Mus musculus
Source: DIANA-TarBase v9

Targets supported by HITS-CLIP (68):
- Phtf2 (putative homeodomain transcription factor 2)
- Med12 (mediator complex subunit 12)
- Btk (Bruton agammaglobulinemia tyrosine kinase)
- Rnf213 (ring finger protein 213)
- R3hdm1 (R3H domain containing 1)
- Frmd4a (FERM domain containing 4A)
- Ncoa3 (nuclear receptor coactivator 3)
- Dpep2 (dipeptidase 2)
- Ptbp3 (polypyrimidine tract binding protein 3)
- Ankrd11 (ankyrin repeat domain 11)
- Bach1 (BTB and CNC homology 1, basic leucine zipper transcription factor 1)
- Arl8a (ADP-ribosylation factor-like 8A)
- Srrm2 (serine/arginine repetitive matrix 2)
- Zmiz1 (zinc finger, MIZ-type containing 1)
- Tanc2 (tetratricopeptide repeat, ankyrin repeat and coiled-coil containing 2)
- Npat (nuclear protein in the AT region)
- Rab3gap1 (RAB3 GTPase activating protein subunit 1)
- Atxn7l3b (ataxin 7-like 3B)
- Tab2 (TGF-beta activated kinase 1/MAP3K7 binding protein 2)
- Arl5c (ADP-ribosylation factor-like 5C)
- Numb (NUMB endocytic adaptor protein)
- Elk4 (ETS transcription factor ELK4)
- Acer3 (alkaline ceramidase 3)
- Cpd (carboxypeptidase D)
- Crlf3 (cytokine receptor-like factor 3)
- Clec12a (C-type lectin domain family 12, member a)
- Tln1 (talin 1)
- Usp25 (ubiquitin specific peptidase 25)
- Med19 (mediator complex subunit 19)
- Zc3h12c (zinc finger CCCH type containing 12C)
- Wdr26 (WD repeat domain 26)
- Prdm4 (PR domain containing 4)
- Cadm1 (cell adhesion molecule 1)
- Nampt (nicotinamide phosphoribosyltransferase)
- Pom121 (nuclear pore membrane protein 121)
- Psap (prosaposin)
- Calm1 (calmodulin 1)
- Gsk3b (glycogen synthase kinase 3 beta)
- Klf7 (Kruppel-like transcription factor 7 (ubiquitous))
- Gapvd1 (GTPase activating protein and VPS9 domains 1)
- Med13l (mediator complex subunit 13-like)
- Mib1 (MIB E3 ubiquitin protein ligase 1)
- Palld (palladin, cytoskeletal associated protein)
- Eri3 (exoribonuclease 3)
- Hsp90b1 (heat shock protein 90, beta (Grp94), member 1)
- Pacs2 (phosphofurin acidic cluster sorting protein 2)
- Klhl28 (kelch-like 28)
- Man1c1 (mannosidase, alpha, class 1C, member 1)
- Suco (SUN domain containing ossification factor)
- Leng8 (leukocyte receptor cluster (LRC) member 8)
- Daglb (diacylglycerol lipase, beta)
- Rab2a (RAB2A, member RAS oncogene family)
- Asxl1 (ASXL transcriptional regulator 1)
- Mapk1 (mitogen-activated protein kinase 1)
- Tmed8 (transmembrane p24 trafficking protein 8)
- Nsd1 (nuclear receptor-binding SET-domain protein 1)
- Nav1 (neuron navigator 1)
- Esco1 (establishment of sister chromatid cohesion N-acetyltransferase 1)
- Rap2b (RAP2B, member of RAS oncogene family)
- Chd3 (chromodomain helicase DNA binding protein 3)
- Zhx3 (zinc fingers and homeoboxes 3)
- Fam120a (family with sequence similarity 120, member A)
- Adss2 (adenylosuccinate synthase 2)
- Map4 (microtubule-associated protein 4)
- Macf1 (microtubule-actin crosslinking factor 1)
- Oga (O-GlcNAcase)
- Ulk2 (unc-51 like kinase 2)
- Cpsf6 (cleavage and polyadenylation specific factor 6)
